Set: Stress cardiomyopathy
Species: Homo sapiens
Database: Enrichr library Rare Diseases AutoRIF ARCHS4 Predictions
Set type: genes associated with a disease
Resource: https://amp.pharm.mssm.edu/geneshot/

Genes (200):
ABCC1, ABCD1, AC013461.1, ACADVL, ACO2, ACSL1, AGPAT3, AKT1, AKT1S1, AMPD3, ANO6, ANXA11, APH1A, ARAP1, ARHGAP31, ARHGEF11, ARHGEF2, ATP13A3, ATP2A2, B4GALT5, BCL3, C1QC, CAPNS1, CAPZB, CAST,
CCR5, CCRL2, CD68, CD81, CEBPB, CENPB, CHMP4B, CHPF2, CLCN7, CLPTM1, CLUH, CREG1, CTSA, CTSB, CTSD, CTSL, CTSZ, CYFIP1, DLST, DNASE1L1, DNM2, DRAM1, EHBP1L1, EHD1, EHD4,
ELF4, ELL, EMILIN2, ENG, ESRRA, FAM120A, FCGRT, FHOD1, FLII, FLVCR2, FOSL2, FURIN, FYCO1, GAA, GAK, GNAI2, GNS, GPR84, GRINA, GRN, HDLBP, HEXB, ICAM1, IER3, IFNGR2,
IGF2R, IL13RA1, INF2, INPPL1, IRAK2, ISY1-RAB43, KIF1C, LAMP1, LASP1, LHFPL2, LILRB4, LMNA, LRP10, MAFG, MAFK, MAN2B1, MAP2K3, MAPKAPK2, METRNL, MFN2, MGAT1, MGAT4B, MMP14, MMP19, MOB3C,
MOGS, MSC, MVP, MYH9, MYO1C, MYO9B, NAGLU, NDST1, NECTIN2, NFE2L1, NFKB1, NFKB2, NIBAN2, NINJ1, NOP9, NUCB1, OGDH, OGFR, PACSIN2, PDE4DIP, PDGFB, PFKFB3, PI4K2A, PIM3, PLAUR,
PLEKHM2, PLEKHO2, PLXND1, PNPLA6, PPARD, PPIF, PPP1R12C, PRKACA, PSAP, PTPN1, PXDC1, RAB20, RAB35, RAB5C, RAB7B, RAPGEF1, RELB, RHOQ, RNF19B, RNH1, RRAS, RXRA, SBNO2, SDF4, SEC61A1,
SIGLEC1, SIRPA, SLC12A4, SLC15A3, SLC41A1, SLC4A2, SMG5, SNX9, SOCS3, SPHK1, SPSB1, SQOR, SQSTM1, SRC, SRXN1, STAB1, STK40, SUPT6H, SVIL, SZRD1, TAOK2, TBC1D2B, TFE3, TICAM1, TLN1,
TMBIM1, TMEM127, TMEM63B, TNFAIP2, TNFRSF1A, TNFRSF1B, TNIP1, TNS3, TOM1, TPCN1, TPD52L2, TRIM25, TRIP10, TSPAN4, UBE2Z, UNC93B1, UPF1, USF2, VASP, WDR1, WDR81, ZC3H12A, ZDHHC5, ZNF710, ZNF865
